Organism: Homo sapiens
Source: GeneSigDB
Tissue: Viral
Study organism: Human
Platform: Affymetrix human genome U133 (HG-U133A and HG-133B)
Source paper: PMID 15870177, FigureS41

Genes (30):
ADGRE1 CCL2 CCL22 CCL3L1 CCL4 CCND2 CCR7 CD44 CD69 CFLAR DUSP1 EGR1 HLA-F ICAM1 IER2 IER3 IL15RA IL2RA IRF1 JUNB LITAF MYB NCF2 NFKB2 NFKBIA
SDC4 SOD2 STAT5A STX4 VIM

Signature: Viral_Feuerhake05_47genes
Figure S4: Differential expression of NFkB target genes in Host Response (HR) DLBCL vs. non-HR DLBCL. The results of the permutation analysis are listed in the corresponding table below.
